AP-2 adaptor complex binding
Homo sapiens, Gene Ontology annotations

Binding to an AP-2 adaptor complex. The AP-2 adaptor complex is a heterotetrameric AP-type membrane coat adaptor complex that consists of alpha, beta2, mu2 and sigma2 subunits and links clathrin to the membrane surface of a vesicle. In at least humans, the AP-2 complex can be heterogeneric due to the existence of multiple subunit isoforms encoded by different alpha genes (alphaA and alphaC).

Identifier: GO:0035612
Parent terms: is a protein-containing complex binding
Aspect: molecular function
Evidence codes: IBA biological aspect of ancestor; IDA direct assay; IEA electronic annotation; IPI physical interaction; ISS sequence or structural similarity

Genes annotated directly (8):
- TBC1D5 (TBC1 domain family member 5): enables, IDA PMID:24603492
- FCHO1 (FCH and mu domain containing endocytic adaptor 1): enables, IDA PMID:22484487
- LMBRD1 (LMBR1 domain containing 1): enables, ISS; IEA
- SIDT2 (SID1 transmembrane family member 2): enables, ISS; IEA
- LDLRAP1 (low density lipoprotein receptor adaptor protein 1): enables, IDA PMID:12451172; IDA PMID:15728179
- HIP1 (huntingtin interacting protein 1): enables, IPI with AP2B1 PMID:15533940
- AAK1 (AP2 associated kinase 1): enables, IDA PMID:17494869; IBA
- BMP2K (BMP2 inducible kinase): enables, IBA

Shown not to apply (2):
- RAB32 (RAB32, member RAS oncogene family): enables, IDA PMID:22511774
- RAB38 (RAB38, member RAS oncogene family): enables, IDA PMID:22511774
